GO term: pectinesterase activity
Species: Arabidopsis thaliana
Database: Gene Ontology annotations
Description: Catalysis of the reaction: pectin + n H2O = n methanol + pectate.
Identifier: GO:0030599
Synonyms: pectin methylesterase activity
Parent terms: is a carboxylic ester hydrolase activity
Aspect: molecular function
Evidence codes: EXP inferred from experiment; IBA biological aspect of ancestor; IDA direct assay; IEA electronic annotation; IMP mutant phenotype; ISS sequence or structural similarity

Genes annotated directly (17):
- ATPMEPCRC (pectinesterase family protein): enables, IEA; IBA; ISS PMID:9767082
- AT5G19730 (Pectin lyase-like superfamily protein): enables, IDA PMID:35265095; IEA; IBA
- PME3 (pectin methylesterase 3): enables, IMP PMID:19001564; IMP PMID:21171891; IDA PMID:24367018; IMP PMID:26183897; 4 more
- PME2 (pectin methylesterase 2): enables, IEA; IBA; ISS PMID:8666246
- AT3G49220 (Plant invertase/pectin methylesterase inhibitor superfamily): enables, IDA PMID:28381503; IEA; IBA
- PME61 (pectin methylesterase 61): enables, IMP PMID:22693281; IEA; IBA
- QRT1 (Pectin lyase-like superfamily protein): enables, IDA PMID:16980565; EXP PMID:9744097; IEA; IBA
- ATPMEPCRB (Plant invertase/pectin methylesterase inhibitor superfamily): enables, IMP PMID:21819976; IEA; IBA; ISS PMID:9767082
- AT5G07410 (Pectin lyase-like superfamily protein): enables, IMP PMID:25524442; IEA; IBA
- PPME1 (Pectin lyase-like superfamily protein): enables, IMP PMID:16564517; IEA; IBA
- PME31 (pectin methylesterase 31): enables, IDA PMID:18936961; IEA; IBA
- PMEPCRA (methylesterase PCR A): enables, IDA PMID:35602950; IEA; IBA
- AT4G02250 (Plant invertase/pectin methylesterase inhibitor superfamily protein): enables, IBA
- PME1: enables, IEA; IBA; ISS PMID:8666246
- AT1G23200 (Plant invertase/pectin methylesterase inhibitor superfamily): enables, IMP PMID:25572606; IEA; IBA
- PMEPCRF (pectin methylesterase PCR fragment F): enables, IEA; IBA; ISS PMID:9767082
- VGD1 (Plant invertase/pectin methylesterase inhibitor superfamily): enables, EXP PMID:15659637; IMP PMID:19144003; IEA; IBA

Genes annotated directly: enables, IEA; IBA (37):
AT1G02810, AT5G20860, AT1G05310, AT2G36710, AT3G27980, AT5G27870, AT3G24130, AT2G19150, VGDH1, VGDH2, ATPMEPCRD, PME5, AT4G02320, AT5G07430, AT5G18990, AT4G02300, AT1G11370, AT2G47550, AT4G15980, AT5G07420, AT3G17060, AT5G61680, AT5G26810, PE11, AT3G10720,
AT2G26440, AT3G60730, AT2G47280, AT1G11590, PME7, AT3G06830, AT5G49180, AT2G36700, AT3G47670, AT4G03930, AT5G04970, AT3G05610

Genes annotated directly: enables, IEA (15):
AT5G09760 RHS12 AT3G42160 AT4G33230 PME44 AT5G64640 AT5G04960 PME38 AT5G51500 AT2G45220 AT5G51490 AT3G05620 AT2G26450 AT3G47400 AT3G43270
